Organism: Homo sapiens
Source: MSigDB 2026.2.Hs, GO cellular component

Members (7):
CERT1, OSBP, OSBPL10, OSBPL11, OSBPL9, VAPA, VAPB

Gene list: GOCC_ENDOPLASMIC_RETICULUM_TRANS_GOLGI_NETWORK_MEMBRANE_CONTACT_SITE
endoplasmic reticulum-trans-Golgi network membrane contact site
Exact source: GO:0160258
